Organism: Drosophila melanogaster
Source: Alliance of Genome Resources disease annotations
Evidence codes: IEA electronic annotation

Associated genes (9):
- CG5065 (uncharacterized protein): implicated via orthology, IEA based on Far2 (Mmu)
- Odc2 (Ornithine decarboxylase 2): implicated via orthology, IEA based on ODC1 (Hsa)
- jumu (jumeau): implicated via orthology, IEA based on FOXN1 (Hsa)
- Kdm3 (Lysine demethylase 3): implicated via orthology, IEA based on HR (Hsa)
- nan (nanchung): implicated via orthology, IEA based on Trpv3 (Rno)
- Hr96 (Hormone receptor-like in 96): implicated via orthology, IEA based on VDR (Hsa)
- Zpr1 (Zpr1): implicated via orthology, IEA based on ZPR1 (Hsa)
- SREBP (Sterol regulatory element binding protein): implicated via orthology, IEA based on SREBF1 (Hsa)
- Odc1 (Ornithine decarboxylase 1): implicated via orthology, IEA based on ODC1 (Hsa)

Further genes annotated to more specific terms (19):
- HDAC4 (Histone deacetylase 4)
- hbn (homeobrain)
- HDAC1 (Histone deacetylase 1)
- HtrA2 (HTRA2-related serine protease)
- Yp1 (Yolk protein 1)
- Sox15 (Sox box protein 15)
- S2P (site-2 protease)
- Kdm5 (Lysine demethylase 5)
- Su(var)3-3 (Suppressor of variegation 3-3)
- Sur-8 (Sur-8)
- Pph13 (PvuII-PstI homology 13)
- Yp3 (Yolk protein 3)
- flw (flapwing)
- Kdm4A (Lysine demethylase 4A)
- Kdm4B (Lysine demethylase 4B)
- CG4806 (uncharacterized protein)
- G9a (G9a)
- Yp2 (Yolk protein 2)
- C901 (C901)

Disease: alopecia
A hypotrichosis that is characterized by a loss of hair from the head or body.
Identifier: DOID:987
Synonyms: AGA1; alopecia cicatrisata; alopecia cicatrisatas; androgenetic alopecia 1; Baldness; Female Pattern Baldness
Parent terms: is a hypotrichosis; is a Anatomical Pathological Conditions
Child terms with annotated genes: alopecia universalis (1); atrichia with papular lesions (3); T-cell immunodeficiency, congenital alopecia, and nail dystrophy (1); autosomal recessive cerebral arteriopathy with subcortical infarcts and leukoencephalopathy 2 (1); frontonasal dysplasia 2 (2); hypotrichosis 7 (3); hypotrichosis-lymphedema-telangiectasia-renal defect syndrome (1); loose anagen hair syndrome (2); alopecia, neurologic defects, and endocrinopathy syndrome (1); IFAP Syndrome (1); alopecia areata (8)
